# ZNF572 (zinc finger protein 572)

Organism: Homo sapiens
Source: ChEA3 tissue library, skin
Content: genes co-expressed with the factor in samples of this tissue

Co-expressed genes (300):
RP11-143H17.1 RP11-290P14.2 FTHL18P DNAJA1P6 RP11-573M3.3 NOXRED1 RP11-651J20.1 KRT19P3 RP11-10L12.2 AC010522.1 ZNF17 BNIP3P16 NUP210P3 RP11-712C19.1 AC092106.1 ZNF485 TEX38 RPL23AP35 THAP9 GPR61 AP000721.4 PRPF38AP1 SLC44A3 EEF1DP7 CCNT1
HOXA4 RAD51AP1P1 GCNA RP11-329A14.1 TRPC1 PHYHIPL VBP1 PRRC1 LRRC1 GATM ATF1 CDX4 NAP1L2 PCOTH ANKRD46 CCDC152 NDUFA5 TUSC1 RFX5 ACTG1P20 PCDHB4 CTD-2290C23.1 CNN2P7 ZRANB2 SNRPGP17
ID4 RPS16P8 RPS20 RAB1A CLDN8 NAB1 RWDD4 ZNF473 OTUD1 PPP4R3A BTC HSPD1P15 THNSL1 RP11-401G5.1 UBTD2 RP11-45J1.1 PCMTD1 TRIT1 TMEM100 SLC28A3 PLEKHF2 CDK13 NPTN RP11-569G9.7 UNC5CL
RP11-35D5.4 NPY1R MIER3 HESX1 BICRAL TMPRSS11GP SMARCAD1 AXIN2 ZC2HC1A NMNAT3 PCDHB10 CTD-2342I9.1 AP1AR COIL ITM2A RMND5A MAP4K5 H3-3A ARGLU1 FBXW7 CD9 TRA2A H3-3B RTN1 SRSF2
TSPAN13 SLC19A2 HIPK1 AADACL2 MBTD1 CNOT11 RAB14 LDLRAD3 CLINT1 CLCN4 MAF KLRF2 XK YTHDF1 ZNF273 KIF21A STXBP3 GALNT1 POLR2M SIAH1 ARHGAP12 ZBTB6 ZBTB14 KCTD3 LRIT2
RERGL MRFAP1L1 OR7E28P RAB6A TTC32 TMEM64 BCL11B RPL23 CPEB2 GTF2A1 YTHDC1 REEP1 RP11-18B16.1 PRMT6 CLEC2A FEM1B C2orf69 MEAF6 TMEM168 NHLH2 P2RY1 MAT2B GIPC2 ISCA1 PREPL
IL33 ARHGEF35 ARL6IP6 CLCN3 CMPK1 CFAP97 ZMPSTE24 LONRF1 CD1A ZPR1 CYP39A1 IMPACT PANK1 C11orf71 WIF1 CCL3P1 DNAAF5 ANGPTL5 PPM1B CCL15-CCL14 CHUK PDCD4 CH507-9B2.9 GPBP1L1 MEX3B
BTBD16 MKRN1 RETREG1 RAD23B RAB11A PRSS54 TSNAX CTD-2104P17.1 GCA FMO6P YTHDF2 USP6 ADSS2 SMIM13 KL LEPR GLE1 RPL30P3 CD1E PTGDR CAPZA3 OARD1 GJA1 WNT16 FIGNL1
RPL22 RALA AC073135.7 SEPTIN14P13 SEPTIN14P3 SEPT14P9 PRKAA1 RCOR3 PSG2 SPAG16 RIOX2 OTUD7A MMD RP11-91I11.1 CTA-351J1.1 PPP1R2 GCH1 EIF3E RNF149 INTS2 BMI1 SMNDC1 RAB28 HNRNPR HMGB1P22
GAS1 ZNF711 HAL CTDSPL2 ZBTB18 ANKRD62P1 OSBPL8 ZFAND6 GRIP1 LRRC75A PTMA SCCPDH NDFIP2 RPSAP22 MAP3K1 KLRA1P ITPRID2 SPRY1 SUMO2 CHPT1 CLDND1 PAQR3 ZNF418 KIF13A RP11-80N2.2
FBXO9 LSM14A TRBJ2-5 AL928654.7 VPS36 NMU MATR3 FAM76B TUBB8P3 LYPLA1 MYRFL TSN FAM135A KLF5 MREG BRWD3 PET117 STK24 RP11-203I16.7 CDC37L1 TLCD4-RWDD3 TMEM9B TSPAN8 SERTAD4 RPL24
CUL4A RP11-511I11.1 HNRNPA0 POLI RPS4XP22 RPL36AP43 ETV3 SEC16B CNTD1 ERLIN2 NOAZFP C5orf46 TSLIG3B P2RY14 MYLK4 FBXO3 DCK PDIK1L RPS17P14 RP11-521P1.1 AC109829.1 BOLA3P2 PARD6B GSTA4 HMGN3
